# decreased poly(U) RNA binding

Organism: Schizosaccharomyces pombe
Source: PomBase single-locus phenotype annotations

A molecular function phenotype in which an interaction between a protein and a polyuridylated RNA (poly(U)RNA) is decreased. One of the relevant gene products may be encoded by the mutated gene, or both the RNA and protein may be encoded by genes other than the mutated one.

Genes whose perturbation gives this phenotype (2):
- dis32 (3'-5'-exoribonuclease Dis32): dis32-N204A (amino_acid_mutation, Not assayed or wild type, Other) PMID:26057668; dis32-E203A (amino_acid_mutation, Not assayed or wild type, Other) PMID:26057668; dis32-D217A (amino_acid_mutation, Not assayed or wild type, Other) PMID:26057668
- cid1 (terminal uridylyltransferase Cid1): cid1-F332A (amino_acid_mutation, Not assayed or wild type, Enzyme assay data) PMID:24322298

Identifier: FYPO:0005101
Synonyms: decreased polyU RNA binding; decreased polyuridylated RNA binding; decreased protein-poly(U) RNA interaction; reduced poly(U) RNA binding
Parent terms: is a decreased protein-RNA interaction
